Organism: Homo sapiens
Source: Harmonizome dataset Pathway Commons Protein-Protein Interactions
Set type: interacting protein
Association: protein-protein associations from low-throughput or high-throughput protein-protein interaction data
Measurement: association by data aggregation

Genes (2616):
A2M, AAK1, AAMP, AARS1, AARS2, AASS, ABAT, ABCB7, ABCD1, ABCD3, ABCE1, ABCF1, ABCF3, ABL1, ABLIM1, ABLIM3, ACAA1, ACACA, ACACB, ACAD9, ACADM, ACADVL, ACAT1, ACIN1, ACLY,
ACO2, ACOT8, ACOT9, ACOX1, ACP1, ACSL1, ACSL3, ACSL4, ACSM3, ACTA2, ACTB, ACTBL2, ACTC1, ACTG1, ACTG2, ACTL6A, ACTN1, ACTN2, ACTN3, ACTN4, ACTR1A, ACTR2, ACTR3, ADAMTSL4, ADAR,
ADK, ADNP, ADRB2, AFDN, AFF4, AFG2A, AFG2B, AFG3L2, AGK, AGL, AGO1, AGO2, AGO3, AGPAT5, AGPS, AHCTF1, AHCY, AHNAK, AHSA1, AHSG, AIFM1, AIMP1, AIMP2, AK2, AKAP11,
AKAP7, AKAP8, AKAP8L, AKAP9, AKR7A2, ALAD, ALB, ALDH18A1, ALDH1B1, ALDH1L2, ALDH2, ALDH3A2, ALDH9A1, ALDOA, ALDOC, ALK, ALKBH7, ALPP, ALYREF, AMFR, AMPD1, ANAPC1, ANAPC10, ANAPC2, ANAPC5,
ANAPC7, ANK2, ANKFY1, ANKHD1, ANKRD17, ANLN, ANP32A, ANP32B, ANXA1, ANXA11, ANXA2, ANXA3, ANXA4, ANXA5, ANXA6, ANXA7, AP1B1, AP2A1, AP2B1, AP2M1, AP2S1, AP3B1, AP3D1, APBB1IP, APEH,
APEX1, API5, APMAP, APOBEC3B, APOD, APOE, APP, APRT, AQR, ARAP1, ARCN1, ARF1, ARF4, ARF5, ARFGEF1, ARFGEF2, ARFIP1, ARG1, ARGLU1, ARHGAP1, ARHGAP29, ARHGAP4, ARHGEF1, ARHGEF2, ARHGEF7,
ARID1A, ARL1, ARL2, ARL8B, ARPC1A, ARPC2, ARPC3, ARPC4, ARPC5, ARSB, ASAH1, ASB4, ASB9, ASNS, ASS1, ATAD1, ATAD3A, ATAD3B, ATAD3C, ATF2, ATG16L1, ATG3, ATG4B, ATG7, ATIC,
ATL3, ATM, ATP1A1, ATP1A2, ATP1A3, ATP1A4, ATP1B3, ATP2A1, ATP2A2, ATP2A3, ATP2B1, ATP2B2, ATP2B3, ATP2B4, ATP4A, ATP5F1A, ATP5F1B, ATP5F1C, ATP5ME, ATP5MF, ATP5MG, ATP5PB, ATP5PD, ATP5PO, ATP6V0D1,
ATP6V1A, ATP6V1B2, ATP6V1G2, ATP6V1H, ATP9A, ATR, ATRX, ATXN10, ATXN2L, AUP1, AURKA, AURKB, AZGP1, AZI2, AZU1, B3GNT1, B3GNT9, BABAM1, BABAM2, BAG2, BAG4, BAG6, BAK1, BASP1, BAX,
BAZ1A, BCAP31, BCAR1, BCAR3, BCAS2, BCKDHA, BCL2L13, BCL2L2-PABPN1, BCL7C, BCLAF1, BCR, BID, BIN1, BLM, BLVRB, BMP2K, BOLA2, BRCA1, BRD2, BRD4, BRD7, BRD8, BRI3BP, BRIX1, BSG,
BTAF1, BUB1, BUB1B, BUB3, BYSL, BZW1, BZW2, C10orf90, C11orf58, C18orf32, C1QBP, C8orf33, CA2, CACNA1C, CACYBP, CAD, CALCOCO2, CALM1, CALML5, CALR, CALU, CAMK1D, CAMK2D, CAMK2G, CAMKK2,
CAND1, CANX, CAP1, CAPG, CAPN1, CAPN2, CAPN6, CAPNS1, CAPRIN1, CAPZA1, CAPZB, CARD10, CARD9, CARM1, CARS1, CASP3, CASP6, CASP9, CAT, CAV1, CAVIN1, CBL, CBLB, CBR1, CBR3,
CBS, CBX3, CBX5, CCAR1, CCM2L, CCN1, CCNB1, CCNC, CCNT1, CCT2, CCT3, CCT4, CCT5, CCT6A, CCT7, CCT8, CD14, CD2AP, CD4, CD44, CD59, CDC16, CDC20, CDC23, CDC27,
CDC37, CDC42, CDC5L, CDC73, CDCA4, CDCP1, CDH1, CDK1, CDK12, CDK19, CDK2, CDK3, CDK4, CDK5, CDK8, CDK9, CDKN2AIP, CDSN, CEP43, CEPT1, CERS1, CFL1, CFL2, CFTR, CHCHD1,
CHCHD2, CHCHD3, CHD1L, CHD3, CHD4, CHD7, CHD8, CHD9, CHEK1, CHERP, CHI3L1, CHLSN, CHMP2A, CHMP4B, CHTF18, CHTOP, CIP2A, CIRBP, CKAP4, CKAP5, CKB, CKMT1A, CLASP1, CLCC1, CLEC7A,
CLGN, CLIC1, CLINT1, CLNS1A, CLP1, CLPB, CLPTM1, CLPX, CLTA, CLTC, CLTCL1, CLU, CMBL, CMSS1, CMYA5, CNBP, CNDP2, CNN3, CNOT1, CNOT10, CNOT11, CNOT12, CNOT3, COA6, COASY,
COLGALT1, COMT, COPA, COPB1, COPB2, COPE, COPG1, COPG2, COPS3, COPS5, COPS6, COQ8A, CORO1B, CORO1C, CORO7, COX4I1, COXFA4, CPAP, CPNE3, CPOX, CPSF1, CPSF2, CPSF3, CPSF4, CPSF6,
CPSF7, CPT1A, CPT2, CRKL, CS, CSDE1, CSE1L, CSK, CSNK1A1, CSNK2A1, CSNK2B, CSTA, CSTB, CSTF1, CSTF3, CTNNA1, CTNNB1, CTNND1, CTPS1, CTPS2, CTSA, CTSD, CTSG, CTSH, CTTN,
CUL1, CUL2, CUL3, CUL4A, CUL4B, CUL9, CWC15, CYB5R3, CYB5R4, CYC1, CYCS, CYFIP1, CYFIP2, CYP11A1, CYP19A1, CYP2C8, CYP4Z2P, CYP51A1, CYRIA, CYRIB, DAGLB, DAP3, DAPK3, DARS1, DARS2,
DAZAP1, DBN1, DBT, DCAF7, DCD, DCPH1, DCTN1, DCTN2, DDB1, DDOST, DDR1, DDX1, DDX17, DDX18, DDX19A, DDX19B, DDX20, DDX21, DDX23, DDX24, DDX27, DDX28, DDX31, DDX39A, DDX39B,
DDX3X, DDX3Y, DDX4, DDX41, DDX42, DDX46, DDX47, DDX5, DDX50, DDX52, DDX54, DDX6, DECR1, DEK, DEPDC7, DES, DGAT2L7P, DHCR24, DHCR7, DHFR, DHRS2, DHRS7, DHRS7B, DHX15, DHX16,
DHX29, DHX30, DHX36, DHX57, DHX8, DHX9, DIABLO, DIAPH1, DIAPH3, DICER1, DIDO1, DIMT1, DKC1, DLAT, DLD, DLST, DMAP1, DNAAF4, DNAH2, DNAJA1, DNAJA2, DNAJA3, DNAJB1, DNAJB11, DNAJB12,
DNAJB5, DNAJB6, DNAJC10, DNAJC13, DNAJC19, DNAJC7, DNAJC8, DNAJC9, DNALI1, DNM1, DNM1L, DNM2, DNM3, DNMT1, DOCK1, DOCK2, DOCK5, DOCK8, DOK1, DOK7, DPF2, DPM1, DPYSL2, DRG1, DSC1,
DSC2, DSG1, DSG4, DSP, DST, DTD1, DTYMK, DUT, DYNC1H1, DYNC1I2, DYNC1LI1, DYNC1LI2, DYNC2H1, DYNLL1, EBNA1BP2, ECH1, ECI1, ECPAS, ECT2, EDC4, EED, EEF1A1, EEF1A1P5, EEF1A2, EEF1AKMT3,
EEF1B2, EEF1D, EEF1G, EEF2, EEFSEC, EFNB1, EFTUD2, EGFR, EHD1, EHD4, EHMT1, EIF2AK2, EIF2B3, EIF2B4, EIF2D, EIF2S1, EIF2S2, EIF2S3, EIF3A, EIF3B, EIF3C, EIF3D, EIF3E, EIF3F, EIF3G,
EIF3H, EIF3I, EIF3K, EIF3L, EIF3M, EIF4A1, EIF4A2, EIF4A3, EIF4B, EIF4E, EIF4ENIF1, EIF4G1, EIF4G2, EIF4G3, EIF4H, EIF5A, EIF5A2, EIF5AL1, EIF5B, EIF6, ELAVL1, ELF2, ELL2, ELL3, ELMO2,
ELOB, ELP1, EMD, ENAH, ENO1, ENO2, EP400, EPB41L3, EPB41L5, EPDR1, EPHA2, EPHB4, EPHX1, EPN1, EPPK1, EPRS1, EPS15, EPS15L1, EPS8L2, ERAL1, ERBB2, ERCC1, ERCC3, ERCC6L, ERG,
ERGIC3, ERLIN1, ERLIN2, ERO1A, ERP29, ERP44, ESD, ESR1, ESYT1, ESYT2, ETF1, ETFA, ETFB, ETFBKMT, ETV6, EWSR1, EXOC1, EXOC2, EXOC3, EXOC4, EXOC5, EXOC7, EXOSC1, EXOSC10, EXOSC2,
EXOSC3, EXOSC4, EXOSC6, EXOSC9, EZR, F7, FAF1, FAF2, FAM120A, FAM91A1, FANCD2, FANCI, FAR1, FARS2, FARSB, FASN, FASTKD1, FASTKD2, FASTKD4, FAU, FBL, FBXO22, FBXO6, FBXW7, FBXW8,
FDFT1, FDXR, FEN1, FER, FERMT1, FERMT2, FERMT3, FH, FHIT, FHL2, FHOD1, FIP1L1, FIS1, FKBP1A, FKBP4, FKBP8, FLAD1, FLCN, FLG, FLG2, FLII, FLNA, FLNB, FLNC, FLOT1,
FLOT2, FMR1, FN1, FNIP1, FOXK1, FOXK2, FSCN1, FTL, FTO, FTSJ3, FUBP1, FUBP3, FUS, FYCO1, FYTTD1, G3BP1, G3BP2, G6PD, GABARAP, GABARAPL1, GABARAPL2, GADD45GIP1, GAK, GALK1, GANAB,
GAPDH, GAR1, GARS1, GART, GATAD2A, GATAD2B, GBA1, GCDH, GCN1, GDA, GDPD1, GEMIN4, GEMIN5, GEMIN6, GFAP, GFPT1, GFPT2, GGH, GID8, GLA, GLB1, GLDC, GLO1, GLRX3, GLS,
GLUD1, GLUD2, GLYR1, GM2A, GMFB, GMPPA, GMPS, GNA12, GNA13, GNA14, GNAI2, GNAI3, GNAL, GNAO1, GNAS, GNAT3, GNB1, GNB1L, GNB2, GNB3, GNB4, GNL2, GNL3, GNPAT, GOLGA2,
GOLGA7, GOLGB1, GOT1, GP1BB, GPAT4, GPC4, GPC6, GPI, GPN3, GPRC5A, GPS2, GRB2, GRK2, GRK3, GRN, GRPEL1, GRPEL2, GRSF1, GRWD1, GSDME, GSK3A, GSK3B, GSN, GSPT1, GSR,
GSTK1, GSTM1, GSTM3, GSTP1, GTF2B, GTF2I, GTF3C1, GTF3C2, GTF3C3, GTF3C4, GTF3C5, GTPBP1, GTPBP10, GTPBP4, GUCY2F, GULP1, GUSB, GYG1, GYS1, H1-0, H1-1, H1-10, H1-2, H1-3, H1-4,
H1-6, H2AC12, H2AC13, H2AC14, H2AC19, H2AC20, H2AC21, H2AC25, H2AC4, H2AC6, H2AC7, H2AJ, H2AZ2, H2BC11, H2BC12, H2BC12L, H2BC13, H2BC14, H2BC15, H2BC17, H2BC18, H2BC21, H2BC26, H2BC3, H2BC5,
H2BC7, H2BC9, H3-3A, H3-4, H3C15, H3C2, H4C6, HACD3, HACL2, HADHA, HADHB, HARS1, HARS2, HASPIN, HAT1, HAUS7, HAX1, HBA2, HBD, HBE1, HBG1, HBG2, HBS1L, HBZ, HCFC1,
HCFC2, HCLS1, HDAC1, HDAC2, HDAC5, HDAC6, HDHD5, HDLBP, HEATR1, HEATR3, HEBP2, HECTD1, HELLS, HERC2, HEXIM1, HIC2, HIGD1A, HIP1, HIP1R, HIRA, HK1, HK2, HLA-B, HLA-C, HLTF,
HM13, HMGA1, HMGB1, HMGB2, HNRNPA0, HNRNPA1, HNRNPA1L2, HNRNPA2B1, HNRNPA3, HNRNPAB, HNRNPC, HNRNPCL1, HNRNPD, HNRNPDL, HNRNPF, HNRNPH1, HNRNPH2, HNRNPH3, HNRNPK, HNRNPL, HNRNPM, HNRNPR, HNRNPU, HNRNPUL1, HNRNPUL2,
HP1BP3, HPRT1, HRNR, HSD17B10, HSD17B12, HSD17B4, HSDL2, HSP90AA1, HSP90AA2P, HSP90AA4P, HSP90AB1, HSP90AB2P, HSP90AB4P, HSP90B1, HSPA12A, HSPA1B, HSPA1L, HSPA2, HSPA4, HSPA4L, HSPA5, HSPA6, HSPA7, HSPA8, HSPA9,
HSPB1, HSPE1, HSPH1, HTATSF1, HTR7, HTRA1, HTT, HUWE1, HYOU1, IARS1, IDH1, IDH2, IDH3A, IDH3B, IDH3G, IDS, IGF2BP1, IGF2BP2, IGF2BP3, IGF2R, IGHA1, IGHG1, IGHG2, IGHM, IGKV1-5,
IK, IKBIP, IKBKB, IKBKE, IKBKG, ILF2, ILF3, ILK, ILKAP, IMMT, IMPDH2, INPP4B, INPPL1, INTS1, INTS12, INTS13, INTS3, INTS6, INTS8, IPO13, IPO4, IPO5, IPO7, IPO8, IPO9,
IQGAP1, IQGAP2, IQGAP3, IQSEC1, IRAK1, IRGQ, IRS4, ISCA1, ISG15, IST1, ITCH, ITGA2, ITGA3, ITGA4, ITGA5, ITGB1, ITGB2, ITGB4, ITPK1, ITPR3, ITSN2, JUN, JUP, KANSL1, KARS1,
KBTBD6, KCNH2, KCTD12, KDM1A, KEAP1, KHDRBS1, KHSRP, KIDINS220, KIF11, KIF21A, KIF27, KIF2C, KIF4A, KIF5A, KIF5B, KIF5C, KIFBP, KLC1, KLC2, KLHDC2, KLHL12, KMT2D, KMT5C, KNL1, KPNA1,
KPNA2, KPNA3, KPNA4, KPNB1, KRT1, KRT10, KRT13, KRT14, KRT15, KRT16, KRT17, KRT18, KRT19, KRT2, KRT24, KRT3, KRT31, KRT32, KRT33B, KRT35, KRT4, KRT5, KRT6A, KRT6B, KRT6C,
KRT7, KRT71, KRT75, KRT76, KRT77, KRT78, KRT8, KRT80, KRT81, KRT82, KRT85, KRT9, KTI12, KTN1, KYAT3, KYNU, LACTB, LAMA3, LAMB1, LAMB2, LANCL1, LARP1, LARP4, LARP4B, LARS1,
LAS1L, LCK, LCP1, LDHA, LDHB, LDLRAP1, LENG9, LETM1, LETM2, LGALS1, LGALS3, LGALS3BP, LGALS7B, LGMN, LGR4, LIMA1, LIMS1, LIN7A, LLGL1, LMAN2, LMBR1, LMNA, LMNB1, LMO7, LONP1,
LPCAT1, LPCAT2, LRPPRC, LRRC1, LRRC15, LRRC4, LRRC40, LRRC47, LRRC59, LRRC8C, LRRFIP2, LRRK2, LRWD1, LSM12, LSM2, LSM3, LUC7L2, LUC7L3, LUZP1, LUZP2, LYAR, LYPLA1, LYPLA2, LYZ, LZTS2,
M6PR, MACC1, MACF1, MACROD1, MACROH2A1, MAD1L1, MAGED1, MAGED2, MAGEE2, MALSU1, MAN1B1, MAOA, MAP1A, MAP1B, MAP1LC3B, MAP1S, MAP2K2, MAP2K3, MAP2K4, MAP2K5, MAP2K7, MAP3K11, MAP4, MAP7, MAPK1,
MAPK14, MAPK6, MAPK8, MAPKAP1, MAPRE1, MARCKS, MARK2, MARK3, MARK4, MARS1, MATR3, MAX, MBD3, MBNL1, MCAT, MCCC1, MCCC2, MCF2L2, MCL1, MCM2, MCM3, MCM4, MCM5, MCM6, MCM7,
MCU, MDH2, MDM2, MDN1, ME2, MED1, MED10, MED11, MED12, MED12L, MED13, MED13L, MED14, MED15, MED16, MED17, MED18, MED19, MED20, MED21, MED22, MED23, MED24, MED25, MED26,
MED27, MED28, MED29, MED30, MED31, MED4, MED6, MED7, MED8, MED9, MELK, MEMO1, METTL13, METTL17, MFAP4, MFHAS1, MIDEAS, MIF, MKI67, MLEC, MLF2, MLH1, MLKL, MMAB, MME,
MMP2, MMS19, MMUT, MOB1A, MOB1B, MOGS, MON2, MORF4L1, MORF4L2, MOV10, MPO, MPP2, MPRIP, MRE11, MRM1, MRM3, MRPL1, MRPL10, MRPL11, MRPL12, MRPL13, MRPL14, MRPL15, MRPL16, MRPL17,
MRPL18, MRPL19, MRPL2, MRPL20, MRPL21, MRPL22, MRPL24, MRPL27, MRPL28, MRPL3, MRPL32, MRPL37, MRPL38, MRPL39, MRPL4, MRPL40, MRPL41, MRPL43, MRPL44, MRPL45, MRPL46, MRPL47, MRPL48, MRPL49, MRPL50,
MRPL51, MRPL54, MRPL55, MRPL58, MRPL9, MRPS10, MRPS11, MRPS14, MRPS15, MRPS16, MRPS17, MRPS18A, MRPS18B, MRPS2, MRPS21, MRPS22, MRPS23, MRPS24, MRPS25, MRPS26, MRPS27, MRPS28, MRPS30, MRPS31, MRPS34,
MRPS35, MRPS5, MRPS6, MRPS7, MRPS9, MRRF, MRTO4, MSH2, MSH3, MSH6, MTA2, MTA3, MTDH, MTG1, MTHFD1, MTIF2, MTPAP, MTPN, MTRES1, MTREX, MTX1, MVP, MYBBP1A, MYC, MYCBP,
MYDGF, MYG1, MYH10, MYH14, MYH9, MYL12A, MYL6, MYLK2, MYO15B, MYO18A, MYO1A, MYO1B, MYO1C, MYO1E, MYO1F, MYO3B, MYO5C, MYO6, MYO9A, MYO9B, NAA15, NAA38, NACA, NACC1, NAGK,
NAP1L1, NAP1L4, NAPA, NAT10, NBN, NBR1, NCAPD2, NCAPG, NCAPH, NCBP1, NCKAP1L, NCLN, NCOA7, NCOR1, NCOR2, NCSTN, NDC80, NDUFA13, NDUFA2, NDUFA5, NDUFA8, NDUFA9, NDUFAF3, NDUFS1, NDUFS2,
NDUFS3, NDUFS8, NDUFV1, NEDD4, NEDD8, NEK9, NELFB, NELFCD, NEXN, NF1, NFIC, NFKB1, NFKB2, NGRN, NHERF1, NHERF2, NIBAN1, NIBAN2, NIF3L1, NIP7, NIPBL, NIPSNAP1, NIPSNAP2, NISCH, NKRF,
NLRX1, NME1, NME2, NME2P1, NME4, NOA1, NOC3L, NOC4L, NOL8, NOLC1, NOM1, NOMO1, NONO, NOP2, NOP56, NOP58, NOS2, NPEPPS, NPM1, NQO1, NQO2, NR2C2, NR2F2, NR2F6, NR3C1,
NRDC, NRF1, NRG1, NSD2, NSDHL, NSF, NSMAF, NSUN2, NSUN4, NSUN5, NTPCR, NUAK1, NUCB2, NUCLEOLIN, NUDC, NUDT1, NUDT16L1, NUDT21, NUF2, NUFIP2, NUMA1, NUP107, NUP133, NUP153, NUP155,
NUP188, NUP205, NUP210, NUP214, NUP37, NUP88, NUP93, NXF1, OAT, OCIAD2, OFD1, OGDH, OGDHL, OGT, OLA1, OPA1, OPLAH, ORC2, ORC3, OSBPL8, OTOP2, OTUB1, OTULINL, OXA1L, OXCT1,
OXSR1, P4HA1, P4HA2, P4HB, PABPC1, PABPC3, PABPC4, PABPN1, PACS1, PAFAH1B3, PAICS, PAIP2, PAK1, PAK4, PALM2AKAP2, PAM16, PAN2, PARD3, PARK7, PARP1, PARP4, PARS2, PARVA, PARVB, PAWR,
PAXIP1, PBRM1, PC, PCBD1, PCBP1, PCBP2, PCBP3, PCCA, PCCB, PCF11, PCK1, PCK2, PCM1, PCMT1, PCNA, PCNT, PDCD1, PDCD10, PDCD6, PDCD6IP, PDE4DIP, PDHA1, PDHB, PDIA3, PDIA4,
PDIA6, PDK3, PDLIM7, PDPK1, PDXK, PEBP1, PEF1, PELO, PELP1, PES1, PEX19, PFDN2, PFKL, PFKM, PFKP, PFN1, PFN2, PGAM1, PGAM2, PGAM4, PGAM5, PGAP1, PGK1, PGM2, PGRMC1,
PGRMC2, PHB1, PHB2, PHF5A, PHGDH, PI4KA, PICALM, PIGK, PIK3CA, PIK3CB, PIK3R1, PIK3R2, PIK3R3, PIK3R4, PIKFYVE, PIM1, PIN1, PIP, PIPOX, PITPNA, PKLR, PKM, PKN1, PKN2, PKP1,
PKP2, PKP3, PLAA, PLCB3, PLEC, PLG, PLIN3, PLK1, PLOD1, PLOD3, PLP2, PLRG1, PLS1, PLS3, PMPCA, PMPCB, PMVK, PNN, PNP, PNPT1, POF1B, POFUT2, POGZ, POLD1, POLDIP2,
POLE, POLR1A, POLR1C, POLR2A, POLR2B, POLR2C, POLR2D, POLR2E, POLR2F, POLR2G, POLR2H, POLR2I, POLR2J, POLR2L, POLR3D, POLR3E, POLRMT, POP1, POTEE, POTEF, PPA1, PPA2, PPFIA1, PPIA, PPIB,
PPID, PPIF, PPIG, PPIH, PPIL1, PPL, PPM1D, PPP1CA, PPP1CB, PPP1CC, PPP1R12A, PPP1R9B, PPP2CA, PPP2CB, PPP2R1A, PPP2R1B, PPP2R2A, PPP2R2B, PPP2R2C, PPP2R2D, PPP2R5E, PPP3CA, PPP3CB, PPP4C, PPP6C,
PPP6R3, PPT1, PRCC, PRDX1, PRDX2, PRDX3, PRDX4, PRDX5, PRDX6, PRH2, PRKAA1, PRKAA2, PRKAB1, PRKAB2, PRKACA, PRKACB, PRKAG1, PRKAG2, PRKAR1A, PRKAR1B, PRKAR2A, PRKAR2B, PRKCA, PRKCD, PRKCI,
PRKCSH, PRKCZ, PRKDC, PRKG1, PRKN, PRMT1, PRMT5, PRNP, PRORP, PRP4K, PRPF19, PRPF3, PRPF38B, PRPF39, PRPF40A, PRPF6, PRPF8, PRPH, PRR4, PRRC2C, PRSS1, PRTN3, PRXL2A, PSD4, PSIP1,
PSMA1, PSMA2, PSMA3, PSMA4, PSMA5, PSMA6, PSMA7, PSMB1, PSMB2, PSMB3, PSMB4, PSMB5, PSMB6, PSMC1, PSMC2, PSMC3, PSMC4, PSMC5, PSMC6, PSMD1, PSMD11, PSMD12, PSMD13, PSMD14, PSMD2,
PSMD3, PSMD4, PSMD6, PSMD7, PSMD9, PSME2, PSME3, PSME4, PSPC1, PSTPIP2, PTBP1, PTBP2, PTBP3, PTCD1, PTCD3, PTGES2, PTGES3, PTGR3, PTK2, PTK2B, PTMA, PTMS, PTOV1, PTPN1, PTPN11,
PTPN14, PTPN2, PTPN23, PUF60, PUM1, PUM2, PURA, PUS1, PUSL1, PWP1, PXN, PYCR1, PYCR2, PYGB, PYGL, QARS, QKI, QPCT, R3HCC1, RAB10, RAB11A, RAB11FIP5, RAB14, RAB15, RAB18,
RAB1A, RAB1B, RAB2A, RAB2B, RAB33B, RAB35, RAB39A, RAB3GAP2, RAB4A, RAB5B, RAB5C, RAB6A, RAB7A, RAB8A, RAC1, RAC2, RACGAP1, RACK1, RAD18, RAD21, RAD23B, RAD50, RAD52, RAE1, RAF1,
RAI14, RALA, RALY, RAN, RANBP1, RANBP2, RANBP6, RANGAP1, RAP1A, RAP1B, RAP2B, RAP2C, RARS1, RARS2, RASA1, RASSF5, RAVER1, RBBP4, RBBP5, RBBP6, RBBP7, RBFA, RBM10, RBM14, RBM15,
RBM17, RBM25, RBM28, RBM3, RBM34, RBM39, RBM4, RBM45, RBM4B, RBM7, RBMX, RBMXL2, RCBTB1, RCC1, RCC1L, RCC2, RCN1, RCN2, RCOR1, RDH11, RDH13, RDX, RECQL4, RFC1, RFC2,
RFC3, RFC4, RFC5, RFX1, RFX5, RHOC, RIF1, RING1, RIOK1, RNF130, RNF17, RNF2, RNF32-DT, RNGTT, RNH1, RNMT, RNPEP, RNPS1, RO60, ROCK2, RPA1, RPA3, RPAP1, RPAP2, RPF2,
RPL10, RPL10A, RPL10L, RPL11, RPL12, RPL13, RPL13A, RPL13AP3, RPL14, RPL15, RPL17, RPL18, RPL18A, RPL19, RPL21, RPL22, RPL23, RPL23A, RPL24, RPL26, RPL26L1, RPL27, RPL27A, RPL28, RPL3,
RPL30, RPL31, RPL32, RPL34, RPL35, RPL35A, RPL36, RPL36A, RPL36AL, RPL37A, RPL38, RPL4, RPL5, RPL6, RPL7, RPL7A, RPL7L1, RPL8, RPLP0, RPLP0P6, RPLP1, RPLP2, RPN1, RPN2, RPP30,
RPS10, RPS11, RPS12, RPS13, RPS14, RPS15A, RPS16, RPS17, RPS18, RPS19, RPS2, RPS20, RPS21, RPS23, RPS24, RPS25, RPS26, RPS27, RPS27L, RPS28, RPS29, RPS3, RPS3A, RPS4X, RPS4Y1,
RPS5, RPS6, RPS6KA1, RPS6KA2, RPS6KA3, RPS6KA4, RPS6KA6, RPS6KB2, RPS7, RPS8, RPS9, RPSA, RPTN, RPUSD3, RPUSD4, RRBP1, RRM1, RRP1, RRP12, RRS1, RSL1D1, RTCB, RTN4, RTRAF, RUVBL1,
RUVBL2, RXRB, RYR2, S100A10, S100A11, S100A16, S100A2, S100A6, S100A7, S100A8, S100A9, SACM1L, SAFB, SAFB2, SAMHD1, SAP30BP, SAR1B, SARNP, SARS1, SARS2, SART1, SART3, SBF1, SCAF8, SCAMP3,
SCAP, SCARB2, SCCPDH, SCFD1, SCFD2, SCIN, SCO2, SCRIB, SCYL1, SCYL2, SDCBP, SDHA, SDHB, SDHC, SDHD, SEC13, SEC16A, SEC22B, SEC23A, SEC23B, SEC24A, SEC24B, SEC24C, SEC31A, SEC31B,
SEC61A1, SEC63, SEH1L, SENP3, SEPTIN7, SEPTIN9, SERBP1, SERPINA12, SERPINB13, SERPINB2, SERPINB3, SERPINB4, SERPINB8, SERPINH1, SERTAD4, SET, SETX, SF1, SF3A1, SF3A2, SF3A3, SF3B1, SF3B2, SF3B3, SF3B4,
SF3B5, SFI1, SFN, SFPQ, SFXN1, SFXN3, SGO2, SGPL1, SH3BP1, SHC1, SHMT1, SHMT2, SHOC2, SHROOM3, SIK2, SIK3, SIN3A, SIRT1, SIRT3, SKA1, SKA2, SKA3, SKP1, SLC16A1, SLC1A5,
SLC25A1, SLC25A10, SLC25A11, SLC25A12, SLC25A13, SLC25A18, SLC25A24, SLC25A3, SLC25A4, SLC25A5, SLC25A6, SLC2A1, SLC3A2, SLC7A5, SLC7A9, SLIRP, SLIT2, SLK, SMAD2, SMARCA2, SMARCA4, SMARCA5, SMARCAD1, SMARCB1, SMARCC1,
SMARCC2, SMARCD1, SMARCE1, SMC1A, SMC2, SMC3, SMC4, SMCHD1, SMN2, SMNDC1, SMS, SMU1, SMURF1, SMYD3, SNAPC4, SND1, SNHG32, SNRNP200, SNRNP27, SNRNP40, SNRNP70, SNRPA, SNRPA1, SNRPB, SNRPB2,
SNRPC, SNRPD1, SNRPD2, SNRPD3, SNRPE, SNRPF, SNRPG, SNUPN, SNW1, SNX12, SNX2, SNX3, SNX4, SOS1, SPAG17, SPAG5, SPART, SPATA7, SPECC1, SPECC1L, SPEN, SPG7, SPR, SPTAN1, SPTBN1,
SPTLC1, SPTLC2, SQOR, SQSTM1, SREK1, SRI, SRM, SRP14, SRP19, SRP54, SRP68, SRP72, SRP9, SRPK1, SRPK2, SRPRA, SRPRB, SRRM1, SRRM2, SRRT, SRSF1, SRSF10, SRSF11, SRSF2, SRSF3,
SRSF4, SRSF5, SRSF6, SRSF7, SRSF9, SSB, SSBP1, SSR1, SSR4, SSRP1, SSUH2, STAB1, STAG1, STAG2, STAT3, STAT5B, STAU1, STBD1, STEEP1, STIP1, STK10, STK24, STK3, STK4, STMN1,
STOM, STOML2, STON2, STRAP, STRBP, STRN, STRN3, STRN4, STS, STT3A, STT3B, STUB1, STXBP2, SUB1, SUCLA2, SUCLG1, SUGP2, SUGT1, SUMO1, SUMO2, SUMO3, SUMO4, SUN2, SUPT16H, SUPV3L1,
SURF4, SVIL, SYK, SYMPK, SYNCRIP, SYNE1, SYNPO, TAB1, TACSTD2, TAF12, TAF15, TAF5L, TAF9, TAGLN2, TANC2, TANK, TAOK1, TAOK2, TARBP2, TARDBP, TARS1, TARS2, TBC1D15, TBC1D2B, TBCD,
TBK1, TBKBP1, TBL1XR1, TBL2, TCERG1, TCOF1, TCP1, TECR, TEFM, TENM3, TEX10, TF, TFAM, TFB1M, TFB2M, TFG, TFRC, TGM1, TGM2, TGM3, THAP1, THEM6, THNSL1, THOC1, THOC2,
THOC6, THOP1, THRAP3, TIA1, TIAL1, TIMM17A, TIMM17B, TIMM21, TIMM23, TIMM44, TIMM50, TIMM9, TKT, TLN1, TLN2, TLR1, TM9SF4, TMC1, TMED10, TMED2, TMED9, TMEM11, TMEM160, TMEM161A, TMEM33,
TMEM43, TMLHE, TMOD3, TMPO, TMX1, TNFAIP2, TNIK, TNK1, TNK2, TNKS, TNPO1, TNPO2, TNRC6B, TOMM20, TOMM22, TOMM34, TOMM5, TOMM6, TOMM7, TOMM70, TOP1, TOP2A, TOP2B, TOR1AIP1, TOX4,
TP53, TP53BP1, TPI1, TPM1, TPM2, TPM3, TPM4, TPP1, TPR, TPX2, TRA2A, TRADD, TRAFD1, TRAP1, TRIM21, TRIM25, TRIM28, TRIM29, TRIM45, TRIP12, TRIP13, TRMT10C, TRMT1L, TRRAP, TRUB1,
TRUB2, TSFM, TSG101, TSLIG3A, TSLIG3B, TSR1, TSR2, TTBK2, TTC27, TTC9C, TTF2, TTI1, TTK, TTLL12, TTN, TUBA1A, TUBA1B, TUBA1C, TUBA3C, TUBA3E, TUBA4A, TUBA8, TUBAL3, TUBB, TUBB1,
TUBB2A, TUBB3, TUBB4A, TUBB4B, TUBB6, TUBB8, TUBG1, TUBGCP2, TUBGCP3, TUBGCP4, TUFM, TUT4, TWF1, TWNK, TXN, TXNDC5, TYMS, U2AF1, U2AF2, U2SURP, UACA, UBA1, UBA5, UBA52, UBA7,
UBAP2L, UBB, UBC, UBD, UBE2L3, UBE2M, UBE2N, UBE2NL, UBE2Q1, UBE2S, UBE3A, UBE3C, UBL4A, UBL5, UBN1, UBR2, UBR4, UBR5, UBTF, UCHL5, UCK2, UGDH, UGP2, ULK3, UMPS,
UNC45A, UNC80, UPF1, UPF2, UQCRC1, UQCRC2, UQCRFS1, UQCRH, USO1, USP10, USP15, USP19, USP24, USP39, USP48, USP9X, USP9Y, UTP18, UTP3, VAC14, VAMP8, VAPA, VAPB, VARS1, VARS2,
VASP, VAT1, VAV2, VAV3, VCAM1, VCL, VCP, VDAC1, VDAC2, VDAC3, VIM, VPS33A, VPS33B, VPS35, VPS36, VPS45, VPS51, VPS54, VRK1, VSIG8, VTA1, VTN, WAPL, WASHC5, WBP2,
WBP4, WDFY3, WDR1, WDR11, WDR18, WDR33, WDR36, WDR45B, WDR48, WDR5, WDR6, WDR62, WDR77, WIZ, WRN, WRNIP1, WWP1, XPNPEP3, XPO1, XPO4, XPO5, XPO6, XPO7, XPOT, XRCC4,
XRCC5, XRCC6, XRN1, XRN2, YAE1, YARS1, YARS2, YBEY, YBX1, YBX3, YEATS4, YES1, YLPM1, YME1L1, YTHDC2, YTHDF2, YWHAB, YWHAE, YWHAG, YWHAQ, YWHAZ, YY1, ZBTB7C, ZBTB9, ZC3H4,
ZC3HAV1, ZC3HAV1L, ZC3HC1, ZCCHC10, ZCCHC8, ZMPSTE24, ZNF121, ZNF207, ZNF281, ZNF326, ZNF510, ZNF638, ZNF703, ZNFX1, ZWILCH, ZYX

Set: HSPD1
heat shock 60kDa protein 1 (chaperonin). This gene encodes a member of the chaperonin family. The encoded mitochondrial protein may function as a signaling molecule in the innate immune system. This protein is essential for the folding and assembly of newly imported proteins in the mitochondria. This gene is adjacent to a related family member and the region between the 2 genes functions as a bidirectional promoter. Several pseudogenes have been associated with this gene. Two transcript variants encoding the same protein have been identified for this gene. Mutations associated with this gene cause autosomal recessive spastic paraplegia 13. [provided by RefSeq, Jun 2010] (NCBI Entrez Gene Database, 3329)
Link: http://www.ncbi.nlm.nih.gov/gene/3329
